Organism: Mus musculus (genes given as human orthologs)
Source: Harmonizome dataset MPO Gene-Phenotype Associations
Set type: phenotype
Association: gene-phenotype associations from phenotyping studies of knockout mice
Measurement: association by various assays depending on phenotype

Genes (9):
FOXC1, CCN3, FMN1, GLI3, TBX4, JAG2, GDF6, ZIC2, FIGN

Gene set: fused tarsal bones
Link: http://www.informatics.jax.org/searches/Phat.cgi?id=MP:0008919
